ubiquitin ligase inhibitor activity
Sus scrofa, Gene Ontology annotations

Binds to and stops, prevents or reduces the activity of a ubiquitin ligase.

Identifier: GO:1990948
Parent terms: is a ubiquitin-protein transferase inhibitor activity
Aspect: molecular function
Evidence codes: IBA biological aspect of ancestor; IEA electronic annotation

Genes annotated directly (2):
- FBXO5 (F-box protein 5): enables, IBA; IEA
- RGS22 (regulator of G protein signaling 22): enables, IBA

Genes annotated directly: enables, IEA (6):
CD83, HTRA2, LIMK1, RPL23, RPL37, RPS20
